Organism: Mus musculus
Source: TFLink, small- and large-scale evidence

Targets (48):
Dnajc1, Mtnd4, Med4, Ccn2, Gm15446, Btbd35f24, Pomt1, Abcg2, Mettl22, Gm3453, Pnpt1, Pik3c3, Gm10720, Tm9sf2, Ndufa8, Cpne1, Gm28036, Drosha, Rex2, Mtnd5, 3110070M22Rik, Btbd35f23, Zfp990, Gm11168, Extl1,
Anapc16, Gm17535, Chmp2b, Mtnd3, Dux, Cdk10, Gm10718, Psma2, Gm10721, Duxf3, Gm10719, Morn5, Rbm12, Mrpl32, Mvd, Pds5b, Mtnd4l, Ttll4, Tmem267, Gm10717, Gm10722, Nipsnap2, Ascc1

Transcription factor: Naa10 (N(alpha)-acetyltransferase 10, NatA catalytic subunit)
